# Squamous cell carcinoma of mouth_Oropharynx Epithelium_GSE3524

Organism: Homo sapiens
Source: Harmonizome dataset GEO Signatures of Differentially Expressed Genes for Diseases
Set type: disease perturbation
Association: gene-disease associations by differential expression of gene following disease perturbation
Measurement: gene expression by microarray

Increased expression (300):
VPS13C IFIT5 GMFB SHFL PAK2 GCC2 HLTF LITAF ADAR SASH3 RBBP7 AIM2 SNX6 TRIM45 PMS2P1 RBM12B SND1 GTF2E1 MORF4L1 EFR3A POLR2K PMS2P2 ITPK1 UGGT1 SV2C
MTF2 RSRC1 SLC30A5 RBCK1 NME4 CASP6 HDAC2 NBN RNF111 HSP90B1 SNUPN MBD4 RAD21 DDOST B2M CDK2AP1 TRIM8 ARL6IP1 NUCKS1 PIK3R4 XPNPEP3 ATF5 SUMO3 SLC39A8 HOXD11
FTL SPG21 COMMD4 RPN2 PARP12 KLF12 SP110 ADAM10 EIF2AK2 ADH5 MDK CASP7 M6PR PRKAB2 HLA-C DPP3 BMPR1A FOXP1 ARMC1 BET1 LGI3 TROAP ARFGAP3 POT1 SKAP2
DZIP3 PRUNE1 WASHC4 BBX SSR2 TSNAX TBC1D9 RNF130 IFT81 MAGT1 PLSCR1 APP PDCL NECAB3 HMG20A TBC1D1 GLG1 PFDN1 PEX14 ODR4 FAM3C MAP3K5 GLIPR1 KIF4A HSF2BP
COG2 IFI16 ZFR FNDC3B CTNNBL1 PSMB2 SMAD1 ALG6 ZC3H7A HELZ YIPF5 CSK PHF21A TM2D3 MRPS34 ATP6V1C1 POLR2C CHD8 HDGFL3 FANCE SLC25A38 SEPHS1 ZNF148 SIPA1L3 TGDS
ERAL1 TUG1 STT3A ATR REL RFX5 NCBP2 PARL USP18 TBCC PSMD14 FADS2 MARVELD2 SAP130 SKIL NSUN5 ARPC5 ADAMTS2 KPNA1 DSG2 LDHB COPB2 TMEM267 KIF2A MRPL28
RDH11 DNAJC16 MOCOS AK2 RTP4 PALB2 COG5 IFT70A MIF PRMT1 ANAPC13 VEGFB DTX4 PARN STEAP1 CNMD NGRN TSPAN2 APOL2 AGRN SUPV3L1 PPIB XAF1 GNPDA1 GPD2
DPP8 C1S CDC42BPA RAC2 UBR5 TMPO SHCBP1 ACLY DUSP12 NFE2L3 RAB20 POP4 G3BP2 CYREN CHST6 ZC3H4 XYLT2 TBK1 MSRB1 LSM6 MAP3K7 CNBP TOR3A LAPTM4B METTL5
PNMA1 TRIM21 PUF60 SCPEP1 UFL1 DCPH1 CTSC EZH1 ORC6 IGSF1 CNNM2 LHFPL2 IFI44 NTAN1 IFI44L STAT1 TFRC RHEB PSMB1 STX16 DMXL2 HSPBAP1 TMSB10 PPT1 PIAS3
SFXN1 RCN2 MAN2B2 MYO7A DNAAF2 ERGIC2 USB1 LRRC14 GCA ZDHHC17 SEC11A CTSH UBE2V2 RNF115 MTIF2 DDX60 DAP3 ATP6V0B ADPGK NR1H3 MCTP2 SELENOF LRRC40 TPST2 SERP1
U2SURP NXPH4 STK3 MED22 TMEM268 FAM111A TCF7L2 APOO ABHD10 ALDH3B1 BTN3A1 ENY2 SCRN1 SLC38A6 CHCHD2 SLF2 C2CD3 PTP4A2 RIGI ZNF384 TRIB2 OAZ1 HACD3 TJAP1 PSMA6
CKAP5 OXTR PIGP MEF2A ACTMAP COX17 YEATS2 ABHD2 RNF114 PSMB3 UXS1 TCF4 NSUN3 HDAC1 ADAM8 TAB2 UCP2 RRAS STAG2 RCBTB1 FSCN1 USP33 CBX3 DAD1 TXNRD2

Decreased expression (300):
EIF2B4, NUP214, RBM5, WASF2, FAAP100, PRKAR2A, STRN, MVK, HCFC1, ACADVL, RANBP9, HDAC6, TRAPPC9, SCAP, ELL3, MAK16, OXSR1, HSBP1, ASAH1, MDH2, TMEM43, INTS15, WDR82, GGA3, UBE2D4,
HARS1, QARS, TMED3, GNL3, MYD88, SELP, PITPNA, SGTA, CBR4, MINK1, PNPLA6, PAPPA2, CAMTA2, PPP2R2A, NTRK3, MAPKAPK3, NXF1, GOLGA4, ADNP2, DYNLL1, TEX2, CPA2, GORASP1, MADD, LMBR1L,
NAGK, PRMT2IP, RNF126, SNRK, MYO1A, ACTG1, HOXB5, PNP, ATP6V1D, G6PC2, ARHGEF18, SH3GL3, KCNJ3, IL13RA1, LRRFIP2, MBD1, ACAA1, CWC25, PRDM2, DDX5, CYP2A6, DESI1, UBE2J1, ELOA, MGST2,
PGC, DCT, GAPVD1, TYRP1, AGPAT2, WDTC1, CDK2, EEF1A1, CCDC9, PEG3, DDX27, MED8, GFOD2, TATDN2, COPS6, FBXW7, SEMA4A, AAMP, TRAK1, NBPF14, TBC1D13, RUFY3, GGA1, PAX8, KIAA0232,
TEX261, TXN, VPS4A, SRPK1, BCL2L2, SUN1, MBD5, MTMR9, PRDM9, TOX4, PIN4, ARK2N, PCF11, PDXDC1, TUBA1C, CD59, ELOVL1, ATP6V1B2, EXOSC7, PDLIM5, NOP56, MOSPD2, CHST5, ZBTB5, CCZ1,
LMNA, EIF5B, ESPL1, DDX52, GRPEL1, MADCAM1, MED16, MYO15B, ITIH4, CFAP74, WIPI2, RPS14, PTPN3, CYP3A7, DUSP7, ZNF710, EIF3M, FAU, UNC45A, FRMD4B, WIPF2, GON4L, ALKBH1, RIN1, PTPRE,
EPN2, SARS1, CXXC1, SRP72, RPL23, MZF1, CHRNA6, DUOX1, ZNF133, POLR3C, USP4, RLIG1, NOL6, JRK, MIOS, HIGD1A, HECA, CRYBG1, ID4, PRPF19, ALPG, DSTN, AIRIM, PPP2CA, RPS18,
STX7, IMMT, PPP1R3C, RANBP2, ZDHHC18, WDR43, RPL27, TPT1, SEH1L, SORBS1, PLS3, SGPL1, NPR3, HYAL2, GNA11, RPL38, EIF1AX, TUSC2, PEA15, CCT2, DHX32, UNC13B, LOC440434, TOR1AIP1, PLEKHM1,
TUBB4B, DLEU1, UBE2G1, MLPH, ALAS1, GPX3, NFRKB, TRIM3, STXBP6, DIAPH1, DHX30, RPS13, FAM53B, HYLS1, LPIN1, ADISSP, ZNF419, PSME3, ATF4, BAG3, SIRT3, BYSL, RAP1A, VPS52, ZFAND3,
TMA7, UBXN1, CACNB1, BTAF1, PSMD6, KCTD2, ATG2B, KAT6A, HUWE1, MYL6, CAMK2B, PRPF8, SHOC2, PPP2R5D, POLDIP2, GRM6, KLF8, SH3PXD2A, GNAI3, FOXN3, RPP14, GOLGA2, GOSR1, EXPH5, ARHGEF2,
TMEM40, RPL37A, MAPRE2, HDAC3, FARSA, RAF1, SLC66A2, MAD2L1BP, TSPO, UBE2G2, XPO6, NFYC, STX17, DCAF7, XPA, KLHL20, GLUD1, IMP4, SF3B5, TUBB3, IFNG, CLDN17, NCKIPSD, ANKRD10, SH3GL1,
PAFAH1B1, LARP7, NOC3L, SLC27A6, TMEM9B, IFRD1, TPCN1, GPS2, TRIM13, THUMPD2, APBB3, CEP250, TFB1M, DHX29, ALS2CL, DNTTIP2, AMOTL2, FBXO3, ATP5F1A, MOS, NUFIP1P1, PDCD11, COX10, WNT6, SIGLEC6

Study: GSE3524
Link: http://www.ncbi.nlm.nih.gov/geo/query/acc.cgi?acc=GSE3524
